# attachment of spindle microtubules to kinetochore

Organism: Bos taurus
Source: Gene Ontology annotations
Aspect: biological process
Evidence codes: IBA biological aspect of ancestor; IEA electronic annotation; ISS sequence or structural similarity

The process in which spindle microtubules become physically associated with the proteins making up the kinetochore complex.

Genes annotated directly (5):
- KNL1 (kinetochore scaffold 1): involved in, IEA; IBA
- CEP57 (centrosomal protein 57): involved in, IBA
- ABRAXAS1 (abraxas 1, BRCA1 A complex subunit): involved in, IBA
- ABRAXAS2 (abraxas 2, BRISC complex subunit): involved in, ISS; IBA; IEA
- TEX14 (testis expressed 14, intercellular bridge forming factor): involved in, IEA; ISS; IBA

Genes annotated directly: involved in, IEA (7):
- SPC24 (SPC24 component of NDC80 kinetochore complex)
- A0ACM8Q8X2
- NDC80 (NDC80 kinetochore complex component)
- EML4 (EMAP like 4)
- CENPE (centromere protein E)
- RAB24 (RAB24, member RAS oncogene family)
- SPC25 (SPC25 component of NDC80 kinetochore complex)

Further genes annotated to more specific terms (11):
AURKB CDT1 CHAMP1 KIF2C MAPRE1 MIS12 RB1 SEH1L SKA1 SKA2 SKA3

Identifier: GO:0008608
Synonyms: attachment of spindle microtubules to chromosome; kinetochore-microtubule attachment; microtubule anchoring at kinetochore; spindle chromosome attachment; spindle kinetochore attachment
Parent terms: is a cell cycle process; part of metaphase chromosome alignment
Child terms with annotated genes: sister chromatid biorientation (2); attachment of mitotic spindle microtubules to kinetochore (12); attachment of meiotic spindle microtubules to kinetochore (1)
